Organism: Saccharomyces cerevisiae S288C
Source: Alliance of Genome Resources disease annotations
Evidence codes: IEA electronic annotation

Associated genes (1):
- RAD51 (recombinase RAD51): implicated via orthology, IEA based on RAD51 (Hsa)

Disease: mirror movements 2
A congenital mirror movement disorder that has material basis in heterozygous mutation in the RAD51 gene on chromosome 15q15.
Identifier: DOID:0070637
Synonyms: MRMV2
Parent terms: is a autosomal dominant disease; is a congenital mirror movement disorder; is a Dyskinesias
